# Voltage-dependent calcium channel, alpha-1 subunit, IQ domain

Organism: Homo sapiens
Source: Harmonizome dataset InterPro Predicted Protein Domain Annotations
Set type: protein domain
Association: protein-protein domain associations by sequence similarity to domain signatures
Measurement: association by computational motif search

Genes (7):
- CACNA1E (calcium voltage-gated channel subunit alpha1 E)
- CACNA1A (calcium voltage-gated channel subunit alpha1 A)
- CACNA1S (calcium voltage-gated channel subunit alpha1 S)
- CACNA1C (calcium voltage-gated channel subunit alpha1 C)
- CACNA1F (calcium voltage-gated channel subunit alpha1 F)
- CACNA1D (calcium voltage-gated channel subunit alpha1 D)
- CACNA1B (calcium voltage-gated channel subunit alpha1 B)

Link: https://www.ebi.ac.uk/interpro/entry/IPR014873
